Disease: developmental and epileptic encephalopathy 95
Species: Rattus norvegicus
Database: Alliance of Genome Resources disease annotations
Description: A developmental and epileptic encephalopathy characterized by severely impaired global development, hypotonia, weakness, ataxia, coarse facial features, and intractable seizures that has material basis in homozygous or compound heterozygous mutation in the PIGS gene on chromosome 17q11.
Identifier: DOID:0070382
Synonyms: DEE95; early infantile epileptic encephalopathy 95; glycosylphosphatidylinositol biosynthesis defect 18; GPIBD18; GPI biosynthesis defect-18; PIGS-RELATED CONDITION
Parent terms: is a autosomal recessive disease; is a developmental and epileptic encephalopathy; is a Glycosylphosphatidylinositol Deficiency
Evidence codes: IEA electronic annotation

Associated genes (1):
- Pigs (phosphatidylinositol glycan anchor biosynthesis, class S): implicated via orthology, IEA based on PIGS (Hsa)
